Organism: Homo sapiens
Source: Harmonizome dataset DisGeNET Gene-Phenotype Associations
Set type: phenotype
Association: gene-phenotype associations curated from genetic association studies
Measurement: genetic association by data aggregation from genome-wide association and other genetic association studies

Genes (22):
- TNNI3K (TNNI3 interacting kinase)
- COL2A1 (collagen type II alpha 1 chain)
- KCNE2 (potassium voltage-gated channel subfamily E regulatory subunit 2)
- SLC20A2 (solute carrier family 20 member 2)
- SNTA1 (syntrophin alpha 1)
- SCN10A (sodium voltage-gated channel alpha subunit 10)
- POPDC1 (popeye domain cAMP effector 1)
- HCN4 (hyperpolarization activated cyclic nucleotide gated potassium channel 4)
- KCNH2 (potassium voltage-gated channel subfamily H member 2)
- CALM2 (calmodulin 2)
- PRKAG2 (protein kinase AMP-activated non-catalytic subunit gamma 2)
- ANK2 (ankyrin 2)
- KCNE1 (potassium voltage-gated channel subfamily E regulatory subunit 1)
- KCNJ5 (potassium inwardly rectifying channel subfamily J member 5)
- KCNQ1 (potassium voltage-gated channel subfamily Q member 1)
- TRDN (triadin)
- CALM1 (calmodulin 1)
- CAV3 (caveolin 3)
- SCN4B (sodium voltage-gated channel beta subunit 4)
- SCN5A (sodium voltage-gated channel alpha subunit 5)
- AKAP9 (A-kinase anchoring protein 9)
- NOS1AP (nitric oxide synthase 1 adaptor protein)

Gene list: Sinus Bradycardia
Bradycardia related to a mean resting sinus rate of less than 50 beats per minute. (Human Phenotype Ontology, HP_0001688)
Link: https://www.disgenet.org/browser/0/1/0/C0085610
